heparanase activity
Homo sapiens, Gene Ontology annotations

Catalysis of the endohydrolysis of (1->4)-beta-D-glycosidic bonds of heparan sulfate chains in heparan sulfate proteoglycan.

Identifier: GO:0030305
Parent terms: is a hydrolase activity, hydrolyzing O-glycosyl compounds
Aspect: molecular function
Evidence codes: EXP inferred from experiment; IDA direct assay; IEA electronic annotation; TAS traceable author statement

Genes annotated directly (2):
- HPSE (heparanase): contributes to, IDA (part of heparanase complex) PMID:12927802 | enables, IDA PMID:12213822; EXP PMID:12927802; IDA (occurs in lysosome) PMID:15126626; IEA
- HPSE2 (heparanase 2 (inactive)): enables, TAS PMID:11027606

Shown not to apply (1):
- HPSE2 : enables, IDA PMID:20576607

Complexes and other annotated entities (1):
- Heparanase complex: enables, IDA PMID:12927802
